Organism: Homo sapiens
Source: Enrichr library Azimuth Cell Types 2021
Set type: marker genes of a cell type
Resource: https://azimuth.hubmapconsortium.org/

Genes (10):
- ACVR1C (activin A receptor type 1C)
- ATP7B (ATPase copper transporting beta)
- BDNF (brain derived neurotrophic factor)
- CHRM2 (cholinergic receptor muscarinic 2)
- ITGB8 (integrin subunit beta 8)
- KCNK2 (potassium two pore domain channel subfamily K member 2)
- LINC00507 (long independently transcribed non-coding RNA 507)
- OR1J2 (olfactory receptor family 1 subfamily J member 2)
- RASAL1 (RAS protein activator like 1)
- SEMA5A (semaphorin 5A)

Gene set: LINC00507+ ATP7B+ Layer 2 Glutamatergic Neuron CL0000679
